microRNA set: CD40
Species: Homo sapiens
Database: miEAA, miRTarBase mature

microRNAs (5):
hsa-miR-145-5p, hsa-miR-224-5p, hsa-miR-34a-5p, hsa-miR-486-5p, hsa-miR-503-5p
